Gene list: positive regulation of cell growth
Species: Homo sapiens
Database: Harmonizome dataset GO Biological Process Annotations 2023
Description: Any process that activates or increases the frequency, rate, extent or direction of cell growth. (Gene Ontology, GO_0030307)
Link: http://amigo.geneontology.org/amigo/term/GO_0030307
Set type: biological process
Association: gene-biological process associations from curated gene annotations
Measurement: association by literature curation

Genes (107):
- ADAM10 (ADAM metallopeptidase domain 10)
- ADAM17 (ADAM metallopeptidase domain 17)
- AKAP6 (A-kinase anchoring protein 6)
- AKT1 (AKT serine/threonine kinase 1)
- ARMC12 (armadillo repeat containing 12)
- BCL2 (BCL2 apoptosis regulator)
- BDNF (brain derived neurotrophic factor)
- BRAT1 (BRCA1 associated ATM activator 1)
- CDC42 (cell division cycle 42)
- CDKL5 (cyclin dependent kinase like 5)
- CDKN2AIP (CDKN2A interacting protein)
- CEP43 (centrosomal protein 43)
- CIB1 (calcium and integrin binding 1)
- CPNE5 (copine 5)
- CPNE6 (copine 6)
- CPNE9 (copine family member 9)
- CSNK2A1 (casein kinase 2 alpha 1)
- CSNK2A3 (casein kinase 2 alpha 3)
- CXCL16 (C-X-C motif chemokine ligand 16)
- DDX3X (DEAD-box helicase 3 X-linked)
- DDX49 (DEAD-box helicase 49)
- DERL2 (derlin 2)
- DNPH1 (2'-deoxynucleoside 5'-phosphate N-hydrolase 1)
- EDN1 (endothelin 1)
- EGFR (epidermal growth factor receptor)
- EIF4G1 (eukaryotic translation initiation factor 4 gamma 1)
- EIF4G2 (eukaryotic translation initiation factor 4 gamma 2)
- ERBB2 (erb-b2 receptor tyrosine kinase 2)
- EXOSC2 (exosome component 2)
- EXOSC4 (exosome component 4)
- EXOSC9 (exosome component 9)
- FXN (frataxin)
- GOLGA4 (golgin A4)
- H3-3A (H3.3 histone A)
- H3-5 (H3.5 histone)
- HDGFL2 (HDGF like 2)
- HEMK2 (HemK methyltransferase 2, ETF1 glutamine and histone H4 lysine)
- HPN (hepsin)
- HYAL1 (hyaluronidase 1)
- IGF1 (insulin like growth factor 1)
- IL2 (interleukin 2)
- INO80 (INO80 complex ATPase subunit)
- INS (insulin)
- ISLR2 (immunoglobulin superfamily containing leucine rich repeat 2)
- ITSN2 (intersectin 2)
- KLHL22 (kelch like family member 22)
- L1CAM (L1 cell adhesion molecule)
- LGI1 (leucine rich glioma inactivated 1)
- LIMK1 (LIM domain kinase 1)
- MACF1 (microtubule actin crosslinking factor 1)
- MAP3K13 (mitogen-activated protein kinase kinase kinase 13)
- MAPKAP1 (MAPK associated protein 1)
- MAPT (microtubule associated protein tau)
- MFSD2A (MFSD2 lysolipid transporter A, lysophospholipid)
- MLST8 (MTOR associated protein MLST8)
- MMP14 (matrix metallopeptidase 14)
- MTOR (mechanistic target of rapamycin kinase)
- MTPN (myotrophin)
- NCBP1 (nuclear cap binding protein subunit 1)
- NEDD4L (NEDD4 like E3 ubiquitin protein ligase)
- NGF (nerve growth factor)
- NTN1 (netrin 1)
- PABIR1 (PP2A Aalpha (PPP2R1A) and B55A (PPP2R2A) interacting phosphatase regulator 1)
- PLAA (phospholipase A2 activating protein)
- POU4F2 (POU class 4 homeobox 2)
- PRR5 (proline rich 5)
- PRSS2 (serine protease 2)
- PSMD10 (proteasome 26S subunit, non-ATPase 10)
- RASAL1 (RAS protein activator like 1)
- RICTOR (RPTOR independent companion of MTOR complex 2)
- RIMS1 (regulating synaptic membrane exocytosis 1)
- RIMS2 (regulating synaptic membrane exocytosis 2)
- RNF157 (ring finger protein 157)
- RPS6KA1 (ribosomal protein S6 kinase A1)
- RPS6KA3 (ribosomal protein S6 kinase A3)
- RPTOR (regulatory associated protein of MTOR complex 1)
- RUFY3 (RUN and FYVE domain containing 3)
- S100A8 (S100 calcium binding protein A8)
- S100A9 (S100 calcium binding protein A9)
- SDCBP (syndecan binding protein)
- SEMA4D (semaphorin 4D)
- SEMA7A (semaphorin 7A (JohnMiltonHagen blood group))
- SFRP1 (secreted frizzled related protein 1)
- SFRP2 (secreted frizzled related protein 2)
- SHTN1 (shootin 1)
- SLC25A33 (solute carrier family 25 member 33)
- SLC44A4 (solute carrier family 44 member 4)
- SMURF1 (SMAD specific E3 ubiquitin protein ligase 1)
- SPHK1 (sphingosine kinase 1)
- SUPV3L1 (Suv3 like RNA helicase)
- SYT1 (synaptotagmin 1)
- SYT14P1 (synaptotagmin 14 pseudogene 1)
- SYT17 (synaptotagmin 17)
- SYT2 (synaptotagmin 2)
- SYT3 (synaptotagmin 3)
- SYT4 (synaptotagmin 4)
- TAF9B (TATA-box binding protein associated factor 9b)
- TEAD1 (TEA domain transcription factor 1)
- TGFB2 (transforming growth factor beta 2)
- TGFBR1 (transforming growth factor beta receptor 1)
- TRIM32 (tripartite motif containing 32)
- TWF2 (twinfilin actin binding protein 2)
- UNC13A (unc-13 homolog A)
- USP47 (ubiquitin specific peptidase 47)
- YAP1 (Yes1 associated transcriptional regulator)
- ZFYVE27 (zinc finger FYVE-type containing 27)
- ZNF639 (zinc finger protein 639)
